Organism: Homo sapiens
Source: Enrichr library Rare Diseases GeneRIF ARCHS4 Predictions
Set type: genes associated with a disease
Resource: https://www.ncbi.nlm.nih.gov/gene/about-generif

Genes (200):
ABTB1, ACSL1, ADA2, ADAM8, ADGRE2, ADGRE5, ADORA2A, ALOX5, AMPD3, AOAH, AP5B1, APBB1IP, APOBR, AQP9, ARAP1, ARHGAP25, ARHGAP27, ARHGAP30, ARHGAP45, ARRB2, BCL3, C5AR1, CASP5, CCR1, CCR5,
CD274, CD300LB, CD4, CD53, CD68, CDC42SE1, CEACAM3, CEBPB, CFP, CHST15, CLEC4E, CLEC7A, CORO1A, CSF2RB, CSK, CTSS, CXCR1, CYBB, CYTH1, CYTH4, DHX58, DOCK2, DOK3, DPEP2, EFHD2,
EHBP1L1, EHD1, ELF4, ELL, EMILIN2, EVI2B, FCGRT, FGR, FMNL1, FPR1, FPR2, GBP2, GLIPR2, GLT1D1, GMIP, GNAI2, GPR132, GPR84, GPSM3, GRN, HCK, HCLS1, HELZ2, HK3, HLA-A,
HLA-B, HLA-C, HLA-E, HRH2, IFNGR2, IL10RA, IL17RA, IL6R, IRF1, IRF5, ITGAM, ITGAX, LAPTM5, LCP1, LCP2, LGALS9, LILRA1, LILRA6, LILRB1, LILRB2, LILRB3, LILRB4, LITAF, LRRC25, LSP1,
LYN, MAN2B1, MGAT1, MOB3A, MPEG1, MX2, MXD1, MYD88, MYO1F, MYO1G, MYO9B, NADK, NAMPT, NBEAL2, NCF1, NCF1B, NCF1C, NCF2, NCF4, NCKAP1L, NFAM1, NFKB1, NFKB2, NINJ1, NOD2,
NPL, OGFR, OSCAR, P2RY13, PIK3AP1, PIK3CD, PIK3R5, PILRA, PLAUR, PLBD1, PLCB2, PLEKHO1, PLEKHO2, PPM1M, PPP1R18, PRKCD, PTAFR, PTPN6, RASSF5, RELB, RHOG, RIN3, RNF149, RNF19B, RPS6KA1,
SBNO2, SECTM1, SELPLG, SH3BP1, SHKBP1, SIGLEC1, SIGLEC14, SIGLEC5, SIGLEC9, SIRPA, SIRPB1, SIRPB2, SLC15A3, SLC43A2, SMAP2, SPI1, SQOR, STAT6, STK40, STX11, STXBP2, TAP1, TBXAS1, TCIRG1, TFEB,
THEMIS2, TICAM1, TLR2, TLR4, TLR8, TMEM127, TNFAIP2, TNFRSF10C, TNFRSF14, TNFRSF1B, TNIP1, TRAF1, TREM1, TRIM25, TYMP, TYROBP, UNC93B1, VASP, VAV1, VNN2, VSIR, WAS, WIPF1, ZC3H12A, ZDHHC18

Gene list: Q fever
